PMC8186900-elife-67481-supp2.xlsx-up Regulated Genes-Name
Homo sapiens, Enrichr library Rummagene signatures

Study: PMC8186900
Set type: gene sets mined from supplementary tables of open-access papers
Resource: https://rummagene.com/

Labelled up (83):
- CNTN6 (contactin 6)
- COL6A3 (collagen type VI alpha 3 chain)
- ARHGAP36 (Rho GTPase activating protein 36)
- PROCR (protein C receptor)
- PIP5K1B (phosphatidylinositol-4-phosphate 5-kinase type 1 beta)
- PCDHAC2 (protocadherin alpha subfamily C, 2)
- CNTN1 (contactin 1)
- COL3A1 (collagen type III alpha 1 chain)
- LUM (lumican)
- MARCHF3 (membrane associated ring-CH-type finger 3)
- PAG1 (phosphoprotein membrane anchor with glycosphingolipid microdomains 1)
- MT1X (metallothionein 1X)
- HOXB6 (homeobox B6)
- ADAMTS14 (ADAM metallopeptidase with thrombospondin type 1 motif 14)
- UPK3B (uroplakin 3B)
- PITX3 (paired like homeodomain 3)
- PCARE (photoreceptor cilium actin regulator)
- ENTPD3 (ectonucleoside triphosphate diphosphohydrolase 3)
- AQP1 (aquaporin 1 (Colton blood group))
- PLSCR5 (phospholipid scramblase family member 5)
- TRPM5 (transient receptor potential cation channel subfamily M member 5)
- MCHR1 (melanin concentrating hormone receptor 1)
- CD83 (CD83 molecule)
- MAB21L2 (mab-21 like 2)
- DDR2 (discoidin domain receptor tyrosine kinase 2)
- BNC2 (basonuclin zinc finger protein 2)
- ATP10D (ATPase phospholipid transporting 10D (putative))
- FSTL4 (follistatin like 4)
- ARID5B (AT-rich interaction domain 5B)
- ARHGDIB (Rho GDP dissociation inhibitor beta)
- ETS1 (ETS proto-oncogene 1, transcription factor)
- PKHD1L1 (PKHD1 like 1)
- GALNT14 (polypeptide N-acetylgalactosaminyltransferase 14)
- ALOX15 (arachidonate 15-lipoxygenase)
- LAMP5 (lysosome associated membrane protein 5)
- GPR155 (G protein-coupled receptor 155)
- TBX4 (T-box transcription factor 4)
- DRD2 (dopamine receptor D2)
- UBA7 (ubiquitin like modifier activating enzyme 7)
- MAMDC2 (MAM domain containing 2)
- DCLK2 (doublecortin like kinase 2)
- LRRN3 (leucine rich repeat neuronal 3)
- PRRX1 (paired related homeobox 1)
- PRRT4 (proline rich transmembrane protein 4)
- SLC18A3 (solute carrier family 18 member A3)
- RIPOR3 (RIPOR family member 3)
- NODAL (nodal growth differentiation factor)
- CSRP1 (cysteine and glycine rich protein 1)
- NPY1R (neuropeptide Y receptor Y1)
- SLC30A1 (solute carrier family 30 member 1)
- SLC6A2 (solute carrier family 6 member 2)
- TOX (thymocyte selection associated high mobility group box)
- LHX2 (LIM homeobox 2)
- RELN (reelin)
- SLC15A2 (solute carrier family 15 member 2)
- HOXA1 (homeobox A1)
- SHANK1 (SH3 and multiple ankyrin repeat domains 1)
- LAMC3 (laminin subunit gamma 3)
- ISLR (immunoglobulin superfamily containing leucine rich repeat)
- MT2A (metallothionein 2A)
- DPEP1 (dipeptidase 1)
- GPRIN3 (GPRIN family member 3)
- PCDH20 (protocadherin 20)
- COL12A1 (collagen type XII alpha 1 chain)
- STRC (stereocilin)
- TCEAL5 (transcription elongation factor A like 5)
- CNKSR2 (connector enhancer of kinase suppressor of Ras 2)
- GRIK1 (glutamate ionotropic receptor kainate type subunit 1)
- PGM5 (phosphoglucomutase 5)
- STRCP1 (stereocilin pseudogene 1)
- SERPINE1 (serpin family E member 1)
- ITGA11 (integrin subunit alpha 11)
- RSPO1 (R-spondin 1)
- ARID3C (AT-rich interaction domain 3C)
- ARAP2 (ArfGAP with RhoGAP domain, ankyrin repeat and PH domain 2)
- HOXB5 (homeobox B5)
- PDE3A (phosphodiesterase 3A)
- GARIN1A (golgi associated RAB2 interactor 1A)
- OSBPL10 (oxysterol binding protein like 10)
- PRPH (peripherin)
- SGPP2 (sphingosine-1-phosphate phosphatase 2)
- GDAP1L1 (ganglioside induced differentiation associated protein 1 like 1)
- RSPO4 (R-spondin 4)
